Organism: Drosophila melanogaster
Source: Gene Ontology annotations
Aspect: molecular function
Evidence codes: IEA electronic annotation

Genes annotated directly (1):
- ScpX (Sterol carrier protein X-related thiolase): enables, IEA

GO term: acetyl-CoA C-myristoyltransferase activity
Catalysis of the reaction: myristoyl-CoA + acetyl-CoA = 3-oxopalmitoyl-CoA + CoA.
Identifier: GO:0050633
Parent terms: is a myristoyltransferase activity
